perinuclear endoplasmic reticulum
Dictyostelium discoideum, Gene Ontology annotations

The portion of endoplasmic reticulum, the intracellular network of tubules and cisternae, that occurs near the nucleus. The lumen of the perinuclear endoplasmic reticulum is contiguous with the nuclear envelope lumen (also called perinuclear space), the region between the inner and outer nuclear membranes.

Identifier: GO:0097038
Synonyms: perinuclear ER
Parent terms: is a cellular anatomical structure; part of endoplasmic reticulum; part of perinuclear region of cytoplasm
Child terms with annotated genes: perinuclear endoplasmic reticulum membrane (1)
Aspect: cellular component
Evidence codes: IDA direct assay

Genes annotated directly (1):
- dynE (dynactin 25 kDa subunit): colocalizes with, IDA PMID:17010123

Further genes annotated to more specific terms (1):
dgat2
